# adipokinetic hormone receptor activity

Organism: Macaca mulatta
Source: Gene Ontology annotations
Aspect: molecular function
Evidence codes: IEA electronic annotation; ISS sequence or structural similarity

Combining with an adipokinetic hormone to initiate a change in cell activity. Adipokinetic hormones (AKHs) are protein or peptide hormones that are important for sugar and fat homeostasis in metazoa. In insects, they mobilize sugar and lipids from the insect fat body during energy-requiring activities such as flight and locomotion. They also contribute to hemolymph sugar homeostasis.

Genes annotated directly (4):
- ADIPOR1 (adiponectin receptor 1): enables, IEA
- ADIPOR2 (adiponectin receptor 2): enables, IEA
- CMKLR1 (chemerin chemokine-like receptor 1): enables, IEA
- CMKLR2 (chemerin chemokine-like receptor 2): enables, IEA; ISS

Identifier: GO:0097003
Synonyms: AKH receptor activity
Parent terms: is a protein-hormone receptor activity
